# exodeoxyribonuclease VII activity

Organism: Nakaseomyces glabratus CBS 138
Source: Gene Ontology annotations
Aspect: molecular function
Evidence codes: IEA electronic annotation

Catalysis of the exonucleolytic cleavage in either 5' to 3' or 3' to 5' direction to yield 5'-phosphomononucleotides.

Genes annotated directly (1):
- CAGL0H03355g: enables, IEA

Identifier: GO:0008855
Parent terms: is a DNA exonuclease activity, producing 5'-phosphomonoesters
